Gene list: homooligomer
Species: Homo sapiens
Database: Harmonizome dataset GeneRIF Biological Term Annotations
Set type: biological term
Association: gene-biological term associations from literature-supported statements describing functions of genes
Measurement: association by literature curation

Genes (8):
AR CALCA CALCRL DPYSL5 SLC22A6 SLC5A7 SLC6A2 TRMT61B
